# positive regulation of innate immune response

Organism: Sus scrofa
Source: Gene Ontology annotations
Aspect: biological process
Evidence codes: IBA biological aspect of ancestor; IEA electronic annotation; ISS sequence or structural similarity

Any process that activates or increases the frequency, rate or extent of the innate immune response, the organism's first line of defense against infection.

Genes annotated directly (3):
- A0A287BRG1: involved in, IBA
- AKIRIN2 (akirin 2): involved in, ISS; IBA
- PLSCR1 (phospholipid scramblase 1): involved in, IBA; IEA

Genes annotated directly: involved in, IEA (21):
- CPT1A (carnitine palmitoyltransferase 1A)
- EREG (epiregulin)
- HAVCR2 (hepatitis A virus cellular receptor 2)
- HMGB2 (high mobility group box 2)
- IFI35 (interferon induced protein 35)
- IRF3 (interferon regulatory factor 3)
- IRF7 (interferon regulatory factor 7)
- LIMK2 (LIM domain kinase 2)
- LOC102164641 (zDHHC palmitoyltransferase 4)
- MIF (macrophage migration inhibitory factor)
- NMI (N-myc and STAT interactor)
- POLR3B (RNA polymerase III subunit B)
- POLR3C (RNA polymerase III subunit C)
- POLR3D (RNA polymerase III subunit D)
- POLR3F (RNA polymerase III subunit F)
- RALB (RAS like proto-oncogene B)
- RIOK3 (RIO kinase 3)
- SLC15A4 (solute carrier family 15 member 4)
- TASL (TLR adaptor interacting with endolysosomal SLC15A4)
- TLR8 (toll like receptor 8)
- TRIM56 (tripartite motif containing 56)

Further genes annotated to more specific terms (172):
P2RX7, CFP, NAGK, TICAM1, MARK4, TNIP2, RNF39, TRIM62, DDX41, PIK3C3, TNIP3, IL12A, SFPQ, TICAM2, CLPB, MUL1, TXK, ZCCHC3, XIAP, DHX35, LBP, TIRAP, NLRC5, STING1, LATS2,
IRF5, XRCC6, F2RL1, PSPC1, ZDHHC9, DHX33, CCDC92, AP1G1, INAVA, TLR6, LAMP1, USP27X, KLRK1, HEXIM1, CADM1, NFKBIZ, HSP90AA1, NFKBIA, RSAD2, LY96, SLAMF6, ADCY7, LRCH4, ZC3HAV1, ZNFX1,
USP50, WDFY1, USP15, BTK, NCR3, TRIM10, HERC5, KLRD1, MAPKAPK2, TLR1, GBP5, NONO, CD226, KCNK6, CLNK, IKBKE, TOMM70, RTN4, CCDC134, IL21, MMP12, MNDA, CASR, NLRP6, TIFAB,
SCIMP, PIKFYVE, PHB1, TRIM69, PPP2CA, TLR10, LRRC19, TRIM41, CHUK, ZDHHC1, ZDHHC3, RELA, RIPK2, AP3B1, PUM2, CD274, ZDHHC5, TRAF3IP3, RNF34, PUM1, ALPK1, TRAF6, HSPD1, NR1H3, PYCARD,
ZBP1, CGAS, IRAK4, TLR5, MSR1, TLR7, XRCC5, IFIH1, PRKDC, IRAK2, DHX58, IL12B, LOC100523789, OR6A2, CHADL, UBE2K, LATS1, OTULIN, IPO5, CYBA, MFHAS1, TIFA, MAVS, RPS6KA3, DDX3X,
TRIM25, TYROBP, DDX60, NEK7, RBM14, PARP9, PJA2, SYK, RAB11FIP2, TRIM6, NR1H4, KAT2A, S100A14, UNC93B1, BRCC3, MBL2, SLC15A3, HMGB1, LOC100519314, PRKCE, RNF135, TLR4, TLR3, MYD88, BECN1,
TLR9, MAPKAPK3, TRIM3, TBK1, A0A286ZSP8, RIGI, RASGRP4, PTPN22, WNT5A, PIK3AP1, SIN3A, OAS1, CLEC7A, MARCHF5, LOC106507518, PLCG2, TRIM15, TLR2, IRAK1, CASP6, LACC1, RASGRP1

Identifier: GO:0045089
Synonyms: up regulation of innate immune response; up-regulation of innate immune response; upregulation of innate immune response
Parent terms: is a positive regulation of response to biotic stimulus; is a positive regulation of defense response; is a positive regulation of response to external stimulus; is a regulation of innate immune response; is a positive regulation of immune response
Regulates: positively regulates innate immune response
Child terms with annotated genes: activation of innate immune response (101); positive regulation of natural killer cell mediated immunity (18); positive regulation of complement activation, alternative pathway (1); positive regulation of respiratory burst involved in inflammatory response (1); positive regulation of response to type II interferon (3); positive regulation of type I interferon-mediated signaling pathway (14); positive regulation of pattern recognition receptor signaling pathway (67); positive regulation of antifungal innate immune response (1)
